Organism: Homo sapiens
Source: singleCellBase
Tissue: Gut

Markers, PMID 32407674 (1):
MMP7

Cell type: Paneth cells, Gut
Papers: High-Resolution mRNA and Secretome Atlas of Human Enteroendocrine Cells
